# TBP-class protein binding

Organism: Drosophila melanogaster
Source: Gene Ontology annotations
Aspect: molecular function
Evidence codes: IBA biological aspect of ancestor; IEA electronic annotation; IPI physical interaction

Binding to a member of the class of TATA-binding proteins (TBP), including any of the TBP-related factors (TRFs).

Genes annotated directly (14):
- btd (buttonhead): enables, IPI with Taf4 PMID:10220418; IPI with Taf2 PMID:10220418
- TfIIA-S-2 (TfIIA-S-2): enables, IBA
- NC2beta (Negative Cofactor 2beta): enables, IBA
- Dsp1 (Dorsal switch protein 1): enables, IPI with Tbp PMID:9003783
- CREG (Cellular Repressor of E1A-stimulated Genes): enables, IPI with Tbp PMID:9710587
- moon (moonshiner): enables, IPI with Trf2 PMID:28847004
- Taf12 (TBP-associated factor 12): enables, IBA
- Taf1 (TBP-associated factor 1): enables, IEA; IBA
- Hel89B (Helicase 89B): enables, IEA
- TfIIA-L (Transcription factor IIA L): enables, IPI with Trf2 PMID:28847004; IPI with Tbp PMID:8224849
- TfIIB (Transcription factor IIB): enables, IPI with Trf PMID:9335336; IEA; IBA
- Taf2 (TBP-associated factor 2): enables, IPI with Tbp PMID:8178153
- TfIIA-S (Transcription-factor-IIA-S): enables, IPI with Trf2 PMID:28847004; IBA
- Brf (Brf RNA polymerase III subunit): enables, IPI with Trf PMID:10850489; IEA

Identifier: GO:0017025
Parent terms: is a general transcription initiation factor binding
